# GNAT1

Organism: Homo sapiens
Source: miEAA, miRTarBase mature

microRNAs (31):
- hsa-let-7a-2-3p
- hsa-let-7c-3p
- hsa-let-7g-3p
- hsa-miR-103a-3p
- hsa-miR-103b
- hsa-miR-107
- hsa-miR-1206
- hsa-miR-15a-5p
- hsa-miR-15b-5p
- hsa-miR-16-5p
- hsa-miR-1910-3p
- hsa-miR-195-5p
- hsa-miR-3714
- hsa-miR-376a-3p
- hsa-miR-376b-3p
- hsa-miR-424-5p
- hsa-miR-4310
- hsa-miR-4524a-5p
- hsa-miR-4524b-5p
- hsa-miR-4662a-5p
- hsa-miR-4716-5p
- hsa-miR-493-5p
- hsa-miR-497-5p
- hsa-miR-503-5p
- hsa-miR-513b-5p
- hsa-miR-548an
- hsa-miR-646
- hsa-miR-6511a-5p
- hsa-miR-6838-5p
- hsa-miR-6853-3p
- hsa-miR-7157-5p
